MHC protein binding
Homo sapiens, Harmonizome dataset GO Molecular Function Annotations 2023

Interacting selectively and non-covalently with major histocompatibility complex molecules; a set of molecules displayed on cell surfaces that are responsible for lymphocyte recognition and antigen presentation. (Gene Ontology, GO_0042287)

Link: http://amigo.geneontology.org/amigo/term/GO:0042287
Set type: molecular function
Association: gene-molecular function associations from curated gene annotations
Measurement: association by literature curation

Genes (35):
- MARCHF8 (membrane associated ring-CH-type finger 8)
- CLEC7A (C-type lectin domain containing 7A)
- CD4 (CD4 molecule)
- CD244 (CD244 molecule)
- FCRL6 (Fc receptor like 6)
- MFAP3 (microfibril associated protein 3)
- TRBV12-3 (T cell receptor beta variable 12-3)
- TRAV8-4 (T cell receptor alpha variable 8-4)
- TAP1 (transporter 1, ATP binding cassette subfamily B member)
- COL2A1 (collagen type II alpha 1 chain)
- PILRB (paired immunoglobin like type 2 receptor beta)
- TRAV19 (T cell receptor alpha variable 19)
- ATP5F1B (ATP synthase F1 subunit beta)
- TRAV29DV5 (T cell receptor alpha variable 29/delta variable 5)
- CD81 (CD81 molecule)
- TUBB4B (tubulin beta 4B class IVb)
- TRBV7-9 (T cell receptor beta variable 7-9)
- PILRA (paired immunoglobin like type 2 receptor alpha)
- ATP5F1A (ATP synthase F1 subunit alpha)
- DERL1 (derlin 1)
- TAP2 (transporter 2, ATP binding cassette subfamily B member)
- CD74 (CD74 molecule)
- TRGV9 (T cell receptor gamma variable 9)
- CD8B (CD8 subunit beta)
- KIR3DL2 (killer cell immunoglobulin like receptor, three Ig domains and long cytoplasmic tail 2)
- TAPBP (TAP binding protein)
- TRGV3 (T cell receptor gamma variable 3)
- KIR2DS4 (killer cell immunoglobulin like receptor, two Ig domains and short cytoplasmic tail 4 (gene/pseudogene))
- LILRB2 (leukocyte immunoglobulin like receptor B2)
- MARCHF1 (membrane associated ring-CH-type finger 1)
- LILRB1 (leukocyte immunoglobulin like receptor B1)
- TUBB2A (tubulin beta 2A class IIa)
- LAG3 (lymphocyte activating 3)
- CD8A (CD8 subunit alpha)
- HLA-E (major histocompatibility complex, class I, E)
